# Ductal cells

Organism: Mus musculus
Source: PanglaoDB
Organ: Pancreas
Germ layer: Endoderm

Canonical markers (39):
- Aldh1a3 (aldehyde dehydrogenase family 1, subfamily A3)
- Ambp (alpha 1 microglobulin/bikunin precursor)
- Anxa4 (annexin A4)
- Aqp1 (aquaporin 1)
- Ccl2 (C-C motif chemokine ligand 2)
- Cfb (complement factor B)
- Cftr (CF transmembrane conductance regulator)
- Cldn1 (claudin 1)
- Cldn10 (claudin 10)
- Cldn4 (claudin 4)
- Ctsh (cathepsin H)
- Cxcl2 (C-X-C motif chemokine ligand 2)
- Defb1 (defensin beta 1)
- Gdf15 (growth differentiation factor 15)
- Hhex (hematopoietically expressed homeobox)
- Hnf1b (HNF1 homeobox B)
- Krt19 (keratin 19)
- Krt20 (keratin 20)
- Krt7 (keratin 7)
- Lamb3 (laminin, beta 3)
- Lgals4 (lectin, galactose binding, soluble 4)
- Mmp7 (matrix metallopeptidase 7)
- Muc1 (mucin 1, transmembrane)
- Pdlim3 (PDZ and LIM domain 3)
- Pdx1 (pancreatic and duodenal homeobox 1)
- Perp (PERP, TP53 apoptosis effector)
- Pigr (polymeric immunoglobulin receptor)
- S100a10 (S100 calcium binding protein A10 (calpactin))
- Serpina5 (serine (or cysteine) peptidase inhibitor, clade A, member 5)
- Serping1 (serine (or cysteine) peptidase inhibitor, clade G, member 1)
- Spp1 (secreted phosphoprotein 1)
- Slc3a1 (solute carrier family 3, member 1)
- Slpi (secretory leukocyte peptidase inhibitor)
- Tacstd2 (tumor-associated calcium signal transducer 2)
- Tff1 (trefoil factor 1)
- Tff2 (trefoil factor 2 (spasmolytic protein 1))
- Tspan8 (tetraspanin 8)
- Vtcn1 (V-set domain containing T cell activation inhibitor 1)
- Wfdc2 (WAP four-disulfide core domain 2)

Other markers (1):
- Onecut1 (one cut domain, family member 1)
